Organism: Mus musculus
Source: MSigDB 2026.2.Mm, Mammalian Phenotype Ontology

Members (22):
- Nedd4 (neural precursor cell expressed, developmentally down-regulated 4)
- Tcof1 (treacle ribosome biogenesis factor 1)
- Qrich1 (glutamine-rich 1)
- Vegfa (vascular endothelial growth factor A)
- Tulp3 (TUB like protein 3)
- Lemd2 (LEM domain containing 2)
- Slc8a1 (solute carrier family 8 (sodium/calcium exchanger), member 1)
- Daxx (Fas death domain-associated protein)
- Aph1a (aph1 homolog A, gamma secretase subunit)
- Gm42742
- H2-Oa (histocompatibility 2, O region alpha locus)
- Gjc1 (gap junction protein, gamma 1)
- Lmo4 (LIM domain only 4)
- Kat14 (lysine acetyltransferase 14)
- Brd2 (bromodomain containing 2)
- Kdm2b (lysine (K)-specific demethylase 2B)
- Pax3 (paired box 3)
- Kras (Kras proto-oncogene, GTPase)
- Cited2 (Cbp/p300-interacting transactivator, with Glu/Asp-rich carboxy-terminal domain, 2)
- Ambra1 (autophagy/beclin 1 regulator 1)
- Ncstn (nicastrin)
- Vcl (vinculin)

Set: MP_INCREASED_EMBRYONIC_NEUROEPITHELIUM_APOPTOSIS
increase in the number of cells of the embryonic neuroepithelium undergoing programmed cell death
Exact source: MP:0012701
